Organism: Homo sapiens
Source: Enrichr library Rummagene transcription factors
Set type: gene sets mined from supplementary tables of open-access papers
Resource: https://rummagene.com/

Genes (1771):
A4GALT, AAGAB, ABCA13, ABCC1, ABCC2, ABCC3, ABCD1, ABHD2, ABTB1, ABTB2, ACAA2, ACAT1, ACKR3, ACLY, ACO1, ACOD1, ACP3, ACTC1, ACTL7B, ACTN2, ADAM12, ADAMTS1, ADAMTS12, ADAMTS20, ADAMTS6,
ADAMTSL3, ADAR, ADCY10, ADCY2, ADCY8, ADGRB1, ADGRB3, ADGRD1, ADGRF1, ADGRL4, ADM, ADPGK, ADPRS, ADRA2A, ADRB1, ADRB2, AFF1, AFG1L, AGBL1, AGBL2, AGBL5, AGO2, AGPS, AGR3, AGTR1,
AGTR2, AGXT2, AHNAK, AHRR, AIM2, AJAP1, AK2, AKAP13, AKAP7, AKT2, ALDH1A2, ALDH1B1, ALDH3B1, ALDH8A1, ALG10, ALG10B, ALG14, ALOXE3, ALPG, ALPI, ALPK2, ALPP, AMBRA1, ANGPTL4, ANKFN1,
ANKFY1, ANKH, ANKMY1, ANKRD33B, ANKRD37, ANKRD46, ANO3, ANO6, ANXA2R, AP1S3, AP2S1, AP4S1, APBB2, APCS, APEX1, APH1B, APOL1, APOL2, APOL6, AQP7, AQP7B, AQP7P3, ARFGEF1, ARHGAP12, ARHGAP18,
ARHGAP21, ARHGAP27, ARHGAP42, ARHGAP44, ARHGAP5, ARHGEF16, ARID1A, ARID3B, ARID5B, ARL14EPL, ARL4A, ARL4C, ARL5A, ARL5B, ARRDC3, ASAP2, ASB5, ASCC3, ASPH, ATF7, ATP6V0A1, ATP6V1G3, ATP8B4, ATPSCKMT, ATXN10,
ATXN7L1, AUTS2, AXDND1, AXL, AZI2, B2M, B3GNT5, B4GALT5, BAIAP2, BAIAP2L1, BAMBI, BARD1, BASP1, BATF2, BAZ2A, BCAP29, BCAR3, BCHE, BCKDHB, BCL10, BCL2L1, BCL2L13, BCL6, BCOR, BDKRB2,
BDNF, BECN2, BEGAIN, BET1, BFSP2, BIRC3, BLNK, BLZF1, BMAL1, BMAL2, BMERB1, BMPER, BMPR1A, BNIP2, BPNT2, BRCA2, BRI3, BRINP1, BRMS1L, BSCL2, BST2, BTC, BTD, BUB1, C1QBP,
C1QL1, C1QTNF3, C1S, C2CD3, C6, C7, CABCOCO1, CACNA1I, CACNB1, CACNB2, CACNG3, CACNG6, CACUL1, CACYBP, CAMSAP2, CAP1, CAPSL, CAPZA2, CARTPT, CASC3, CASP8, CAST, CASZ1, CAV2, CBLN4,
CBR3, CBX4, CCDC112, CCDC125, CCDC171, CCDC174, CCDC34, CCDC68, CCDC71L, CCDC77, CCDC81, CCDC85C, CCDC9, CCK, CCL28, CCL5, CCL8, CCN1, CCND3, CCNH, CCNYL1, CCNYL2, CCNYL3, CCR6, CCT6B,
CD164, CD180, CD1D, CD274, CD38, CD44, CD47, CD68, CDC14B, CDC14C, CDC27, CDC42EP3, CDC42EP4, CDC73, CDCA2, CDCA7, CDCP1, CDH10, CDH11, CDH12, CDH18, CDH2, CDH5, CDH6, CDH9,
CDK14, CDK17, CDK2, CDK5R1, CDK6, CDKL5, CDKN2A, CDKN2B, CELF3, CEP104, CEP44, CEP85, CFAP418, CFAP52, CFAP90, CFAP95, CFB, CFH, CFLAR, CGA, CGAS, CGGBP1, CGN, CGNL1, CH25H,
CHCHD4, CHD1L, CHD9, CHIC2, CHL1, CHMP5, CHN1, CHN2, CHODL, CHRM3, CHST11, CHSY1, CISD2, CKS1B, CLCN6, CLDN11, CLDN14, CLEC2D, CLIC4, CLMP, CLN8, CLPTM1L, CNDP2, CNTN5, CNTN6,
CNTNAP5, COA6, COASY, COL11A1, COL22A1, COL4A3, COL4A6, COL8A1, COPS8, COPZ1, CORO2B, CP, CPEB3, CPED1, CPLANE1, CPS1, CRTC3, CSF1, CSGALNACT1, CSNK2A1, CSNK2A3, CSPG5, CSRP1, CST3, CSTB,
CSTF1, CTAGE1, CTAGE15, CTAGE4, CTAGE6, CTAGE8, CTAGE9, CTBP2, CTDSPL2, CTIF, CTNNB1, CTNNBL1, CTNND2, CTSO, CTTNBP2, CUTA, CWC27, CWF19L1, CWH43, CXCL10, CXCL13, CYB561, CYBC1, CYCS, CYP24A1,
CYP2R1, CYP39A1, CYSLTR2, CYSRT1, DAB1, DAB2IP, DAGLA, DAP, DCLK2, DCLRE1C, DCN, DCP1A, DCP2, DDAH1, DDB2, DDX31, DDX3X, DDX60, DEFB115, DENND1A, DENND3, DENND4A, DESI2, DGKB, DGKI,
DGLUCY, DHRS9, DHX15, DHX58, DIP2B, DISP1, DKK3, DLG2, DLGAP1, DLX2, DMD, DMRTA2, DNAH11, DNAH14, DNAH5, DNAH8, DNAH9, DNAI1, DNAJA1, DNAJC1, DNAJC13, DNAJC7, DNMBP, DNMT3A, DNPEP,
DOCK2, DOCK8, DOK1, DOK5, DRAP1, DRC10, DRD2, DRD5, DROSHA, DSG1, DSP, DTD2, DTNA, DTWD1, DUSP22, DUSP23, DUSP4, DUSP5, DVL1, DVL1P1, DYNAP, DYNLT3, EAF1, EBF1, ECE1,
EDN1, EDNRA, EEF1A1, EEF1A1P5, EEF1B2, EEF2K, EFCAB5, EFEMP1, EFHB, EFHC1, EFNA5, EFR3A, EGFL7, EGFLAM, EGFR, EHD4, EID3, EIF2AK2, EIF2D, EIF6, ELAC2, ELF1, ELF3, ELK4, ELMO1,
ELP4, EMC2, EMC4, ENOX1, ENPP1, ENPP6, ENTPD5, EPAS1, EPB41L1, EPB41L3, EPHA4, EPHB1, EPRS1, ERBB4, ERBIN, ERGIC2, ERGIC3, ESR1, ESYT3, ETFBKMT, ETV3, ETV5, ETV6, EXO1, EXOSC9,
EXT1, EYA1, EYA2, F3, FAM111A, FAM124B, FAM135A, FAM135B, FAM13C, FAM20A, FAM20B, FAM241A, FAM50B, FAM76B, FBLN1, FBLN5, FBN1, FBXL14, FBXL7, FCER1A, FCN1, FCN2, FFAR2, FGF12, FGF2,
FGF20, FGF6, FGF7, FGGY, FHIP1A, FHIT, FLNB, FLRT3, FMNL1, FNDC3A, FOXA1, FOXK1, FOXL1, FOXN2, FOXP2, FRG2, FRG2B, FRG2C, FRMD5, FRS2, FSCN2, FST, FSTL4, FTH1P19, FTHL17,
FUT9, FYB1, FYTTD1, FZD5, GAA, GABRE, GABRG3, GADD45A, GADD45B, GALC, GALNT10, GALNT17, GALNT18, GALNT2, GALNT5, GALNTL6, GANC, GAP43, GAPDH, GAREM1, GAS1, GBE1, GBP1, GBP2, GBP3,
GBP5, GCNT1, GDNF, GGPS1, GHR, GHSR, GINM1, GJA1, GLB1, GLCCI1, GLIPR2, GLIS3, GLP2R, GLRX, GLT8D2, GMNC, GMPR, GNAI1, GNB4, GOLGA7, GOLM1, GOLM2, GOLPH3, GPAM, GPBP1,
GPC5, GPD2, GPR139, GPR150, GPR180, GPR183, GPR19, GPR87, GPRC5A, GPX6, GREB1, GREB1L, GREM2, GRHL2, GRHL3, GRIA1, GRID2, GRIK2, GRIN2B, GRIP1, GRIP2, GRN, GRXCR2, GSDMC, GSDME,
GSE1, GTF2H1, GTF2I, GTPBP1, GTPBP10, GUCA2B, GUK1, H2BC11, H4C1, H4C11, H4C12, H4C13, H4C14, H4C15, H4C16, H4C2, H4C3, H4C4, H4C5, H4C6, H4C8, H4C9, HAPLN1, HAPSTR1, HAS2,
HAX1, HCN1, HDAC9, HDC, HDX, HEG1, HERC3, HERC6, HFM1, HHAT, HIKESHI, HINT1, HINT3, HIPK1, HIPK2, HIRA, HJV, HK2, HMGB4, HMGN5, HNF1B, HNRNPA3, HNRNPUL2, HPGD, HRH1,
HS3ST1, HS6ST2, HS6ST3, HSH2D, HSPA1B, HSPA4, HSPB1, HSPB9, HSPG2, HTATIP2, IAH1, ICA1, ICE1, ID1, IDO2, IER2, IFI27, IFI27L1, IFI27L2, IFI35, IFI44, IFI44L, IFIH1, IFIT1, IFIT1B,
IFIT2, IFIT3, IFITM1, IFITM2, IFITM3, IFNK, IGF2BP3, IGFBP3, IGFBP7, IGIP, IKZF2, IL15, IL18BP, IL1R1, IL24, IL38, IL6, IL7R, ILRUN, IMMP2L, INO80, INTS12, INTS7, IQCK, IQGAP2,
IRF1, IRF2BP2, IRF2BPL, IRF7, IRF9, IRGC, IRX1, IRX2, ISG15, ISG20, ITGA11, ITGA2, ITGA6, ITGA9, ITGB3, ITGB5, ITGB6, ITGBL1, ITM2B, ITPK1, ITPR1, ITPR3, ITPRIPL2, IZUMO2, JADE1,
JADE2, JADE3, JAK1, JAK2, JARID2, JDP2, JPH1, JUNB, JUP, KAT2B, KAZN, KCNA4, KCNIP1, KCNIP2, KCNJ12, KCNJ15, KCNJ16, KCNJ18, KCNJ2, KCNK2, KCNK3, KCNK9, KCNN2, KCNV2, KCTD2,
KHDRBS3, KIAA0319L, KIAA0408, KIAA0825, KIAA1217, KIAA1755, KIAA2013, KIF13A, KIF13B, KIF21A, KLF4, KLF6, KLF9, KLHL29, KLHL38, KMT2C, KMT2D, KRIT1, KRT24, KRT78, KRT8, KRT81, KRT82, KSR1, KYAT3,
KYNU, L3HYPDH, LAMA1, LAMA3, LAMB1, LAMP2, LAMP3, LAP3, LARP1, LARP6, LBH, LBR, LEPR, LETMD1, LGALS3BP, LGMN, LHX3, LIFR, LIMA1, LIMCH1, LIMS2, LINGO2, LINGO4, LIPA, LIX1,
LMNA, LMNB1, LMNTD1, LMO3, LMO7, LMX1B, LNPEP, LPCAT1, LPGAT1, LRFN4, LRIG1, LRP1B, LRRC1, LRRC40, LRRC7, LRRC75A, LRRIQ3, LRRK1, LSM3, LUZP1, LUZP2, LY6E, LYPLAL1, LYSMD2, LYST,
LZTS2, MACF1, MACIR, MAD2L1BP, MAGI3, MAGOHB, MALSU1, MAP1B, MAP2, MAP2K2, MAP2K3, MAP3K8, MAPK8IP1, MAPRE3, MARCKSL1, MAS1, MAST4, MASTL, MB21D2, MBD4, MC3R, MCC, MCFD2, MCL1, MCRS1,
MCTP2, MDH1B, MECOM, MED10, MEF2A, MEF2C, MEGF9, MEOX1, MESD, MET, METTL4, MEX3B, MFSD12, MIA2, MIER1, MINAR1, MINK1, MISFA, MKNK1, MLKL, MLLT3, MLLT6, MLST8, MMACHC, MMP16,
MMP7, MMUT, MNDA, MOB3C, MOV10, MPG, MPPED2, MRGPRX2, MRGPRX3, MRPL17, MRPL24, MRPL3, MRPS14, MRPS30, MS4A7, MT1X, MT2A, MTAP, MTCL1, MTHFD2L, MTMR11, MTRR, MUC1, MUC15, MUC3A,
MUC3B, MVP, MX1, MX2, MYB, MYCBP2, MYD88, MYH15, MYH7, MYMK, MYO10, MYO18A, MYO1G, MYOM1, MYSM1, N4BP1, NAA60, NAALADL2, NACC2, NAMPT, NAP1L1, NAPA, NAV1, NAV2, NBN,
NCALD, NCKAP5, NCOA7, NDFIP2, NDRG1, NDRG3, NDUFA6, NDUFA9, NDUFS6, NEBL, NEDD1, NEDD9, NEK2, NEK6, NEK7, NENF, NEURL1B, NEURL3, NEXN, NFATC2IP, NFIB, NFKBIZ, NFX1, NGF, NHERF2,
NINJ2, NIPSNAP2, NKD2, NKX2-4, NLK, NLRC5, NME7, NMI, NMNAT2, NNAT, NOCT, NOD1, NOD2, NOG, NOL10, NOL4L, NOL6, NOS2, NPAS3, NPB, NPR3, NPY, NR1D1, NR1D2, NR1H3,
NR3C1, NR5A2, NRARP, NRCAM, NREP, NRP1, NSL1, NSMCE2, NSMCE3, NT5C3A, NT5E, NTPCR, NTSR2, NUAK1, NUAK2, NUB1, NUCB1, NUCB2, NUDCD1, NUDCD2, NUDT12, NUP160, NUP205, NUP93, NYAP2,
OAS1, OAS2, OAS3, OASL, OAZ2, OGDH, OGFR, OLFM3, ONECUT1, OPN1SW, OPTN, OR10A2, OR10A5, OR4B1, OR4C45, OR4C46, OR4D10, OR51F1, OR52E4, OSMR, OTUB2, OTULINL, OVOL3, PABIR3, PABPC4L,
PACS1, PADI6, PALLD, PANK3, PAPPA, PAPPA2, PARN, PARP10, PARP11, PARP14, PARP4, PARP8, PARP9, PATL1, PBX3, PCDH10, PCDH9, PCED1B, PCGF5, PCLO, PCM1, PCSK1, PCSK9, PCTP, PDCD1,
PDCD2L, PDE1A, PDE1C, PDE3A, PDE4B, PDE4D, PDE4DIP, PDE6A, PDE8A, PDE8B, PDK2, PDK4, PDLIM1, PDLIM3, PDLIM5, PDZD2, PDZRN4, PECAM1, PELO, PEX14, PEX16, PEX2, PEX5L, PFDN4, PFKFB3,
PGAM1, PGAM4, PGAP1, PGPEP1L, PGRMC2, PHACTR3, PHACTR4, PHF11, PHF14, PHF21A, PHLDA1, PHLDB2, PHOSPHO1, PHYKPL, PI15, PI4K2B, PI4KB, PIAS1, PIBF1, PIGH, PIK3AP1, PIK3CA, PIK3R1, PIK3R3, PIK3R4,
PIP4K2C, PITPNB, PITPNC1, PITPNM2, PITX2, PKD2L2, PKM, PLA2G4A, PLCB3, PLCB4, PLCXD3, PLD1, PLEKHA5, PLEKHA8, PLEKHA8P1, PLEKHB2, PLEKHF2, PLK2, PLOD2, PLSCR1, PLXNA2, PMF1, PMF1-BGLAP, PML, PNPT1,
PNRC1, PNRC2, PODXL, POLA2, POLG, POLR1B, POLR3GL, POMGNT2, POU1F1, POU2AF2, PPA1, PPARD, PPM1D, PPM1K, PPP1R3A, PPP2R2A, PPP2R2B, PPP2R5A, PPTC7, PRCP, PRDM2, PRDM5, PRDM7, PRDM9, PRDX4,
PRDX6, PRELID2, PREP, PREX1, PRF1, PRIM2, PRKAA1, PRKAB2, PRKACB, PRKCE, PRKCQ, PRKD2, PRKG2, PRLR, PRM1, PRMT2, PRMT6, PRMT8, PROC, PRPF40A, PRPF8, PRR15, PRR16, PRRX1, PSEN2,
PSIP1, PSMA2, PSMA3, PSMA6, PSMB2, PSMB6, PSMB8, PTBP2, PTCD2, PTCHD4, PTGER4, PTGR3, PTH2R, PTK2, PTPN1, PTPN14, PTPRD, PTPRJ, PTPRK, PTPRM, PTPRO, PTPRT, PUM3, PXDC1, PXK,
PYCR3, PYHIN1, QDPR, RAB11A, RAB11FIP3, RAB14, RAB27B, RAB31, RAB32, RAB3C, RAB42, RAB5A, RABAC1, RAD1, RAD51B, RAD52, RAD54L, RAI14, RALYL, RAMP3, RANBP3L, RANBP6, RANGAP1, RAPGEF1, RAPSN,
RASA3, RASAL1, RASGEF1B, RBBP6, RBBP7, RBBP8NL, RBCK1, RBM20, RBM43, RBMS2, RBMS3, RBPJ, RBPMS, RCAN1, RDH14, RELL1, RELT, RERG, RETREG1, REV1, RFX5, RFX6, RGMA, RGMB, RGS17,
RGS20, RHEB, RHOBTB3, RHOT1, RICTOR, RIGI, RIPK2, RIPOR2, RNASEL, RNF114, RNF144B, RNF152, RNF180, RNF182, RNF19B, RNF213, RNLS, ROCK1, ROR1, RORA, RP1L1, RPAP3, RPE, RPEL1, RPL11,
RPL3, RPL39L, RPRML, RPS6KA2, RPS6KA5, RRBP1, RREB1, RSAD2, RTP4, RUBCN, RUMY1, RUMY2, RUMY3, RUMY4, RUSC1, RWDD4, RXFP1, RXRG, S100A10, S100A11, SACS, SAMD9L, SAMHD1, SARDH, SASH1,
SAT1, SATB1, SBF2, SCAMP1, SCAND1, SCAPER, SCG2, SCN2A, SDK1, SEC22B, SEC63, SECTM1, SELENBP1, SELENOS, SEMA3A, SEMA3C, SEMA3F, SEMA3G, SEMA4B, SEMA6D, SERBP1, SERPINB6, SERPINE1, SERPINE2, SERTAD1,
SETX, SF3A3, SFI1, SFXN3, SGIP1, SGMS2, SGPP2, SH2B2, SH2D4A, SH2D5, SH3GLB2, SH3KBP1, SH3RF1, SH3TC2, SHB, SHF, SHFL, SHH, SHISA5, SHISA6, SHOX2, SIPA1L2, SIT1, SIX2, SKIC3,
SKIDA1, SLAMF6, SLAMF8, SLC11A2, SLC15A3, SLC16A1, SLC16A9, SLC19A2, SLC1A2, SLC1A3, SLC1A7, SLC22A10, SLC22A25, SLC22A9, SLC25A18, SLC25A28, SLC25A36, SLC25A37, SLC25A46, SLC26A5, SLC26A7, SLC2A13, SLC30A1, SLC30A7, SLC30A8,
SLC37A3, SLC38A1, SLC38A4, SLC38A9, SLC39A11, SLC3A1, SLC3A2, SLC44A5, SLC51A, SLC5A12, SLC6A13, SLC6A15, SLC6A18, SLC6A19, SLC6A3, SLC6A5, SLC8A1, SLC8A3, SLC9A3, SLC9A8, SLCO2A1, SLCO3A1, SLCO6A1, SLFN12, SLFN12L,
SLFN5, SLIT2, SLIT3, SLITRK1, SLMAP, SMAD3, SMAD6, SMARCA2, SMARCA5, SMCO2, SMCO4, SMG1, SMNDC1, SMPX, SMYD3, SNN, SNTG1, SNUPN, SNX13, SNX18, SNX3, SOCS1, SOCS5, SOD2, SOX13,
SOX9, SP100, SP110, SP140, SP140L, SP2, SP4, SPAAR, SPAG17, SPATA22, SPATS2L, SPEF2, SPEN, SPHKAP, SPIN4, SPINK13, SPINK6, SPOCK3, SPOP, SPRED2, SPRY1, SPRY3, SPSB1, SPTA1, SPTAN1,
SPTBN1, SPTLC2, SPTSSA, SQOR, SRC, SREK1, SRGAP1, SRL, SSPN, SST, ST8SIA4, STAMBPL1, STARD13, STARD4, STAT1, STAT2, STEAP1, STEAP1B, STEAP4, STK24, STK38, STK38L, STK40, STN1, STOML1,
STRBP, STT3B, STX17, STX18, STX4, STX8, STXBP1, SUB1, SUMO1, SUN1, SURF6, SV2B, SYNM, SYNPO2, SYT10, SYT4, TAB2, TACR1, TACSTD2, TAF13, TAF4, TAF7, TAP1, TAP2, TAPBP,
TARBP1, TARS1, TAS2R1, TAS2R16, TBC1D32, TBK1, TBX15, TBX18, TBX22, TBX3, TCEANC, TCF12, TCIM, TCTN2, TEAD1, TECRL, TENM2, TENM3, TENT5A, TERF2, TEX35, TEX44, TFEB, TFPI, TGDS,
TGFBI, TGFBR2, TGM2, THADA, THBS1, THBS2, THEMIS2, THOC6, THRA, THSD7B, TICAM1, TIPARP, TLE1, TLR3, TLR4, TM2D3, TM4SF4, TMC3, TMC5, TMEM106A, TMEM106B, TMEM109, TMEM123, TMEM126B, TMEM140,
TMEM238L, TMEM242, TMEM38B, TMEM41A, TMEM50A, TMEM51, TMEM62, TMPO, TMPRSS3, TMTC1, TMTC3, TMX3, TNC, TNFRSF17, TNFRSF1A, TNFSF10, TNFSF13, TNFSF15, TNFSF18, TNFSF4, TNIP1, TNNT2, TNP1, TNR, TNRC6B,
TNS3, TNXA, TNXB, TOB1, TOMM7, TOP1, TOP1MT, TOR1AIP1, TP53BP2, TP63, TPBG, TPD52, TPM1, TPPP, TPRKB, TPTE, TPTE2, TRABD2B, TRAF1, TRAF2, TRAFD1, TRANK1, TRAP1, TREX1, TRIB1,
TRIB2, TRIM14, TRIM21, TRIM25, TRIM26, TRIM34, TRIM38, TRIM43, TRIM43B, TRIM44, TRIM47, TRIM49, TRIM49B, TRIM49C, TRIM49D1, TRIM49D2, TRIM51, TRIM51G, TRIM56, TRIM64, TRIM64B, TRIM64C, TRIM77, TRIM8, TRIO,
TRIP12, TRIT1, TRPS1, TSEN15, TSHZ2, TSKU, TSPAN11, TSPAN14, TSPAN2, TTC1, TTC21A, TTC33, TTC39B, TTLL7, TUB, TUFT1, TUT7, TVP23A, TWIST1, TXNDC2, TYW5, UACA, UBA6, UBA7, UBAP1,
UBAP2L, UBE2E1, UBE2E2, UBE2L6, UBE2O, UBE2Z, UBE3D, UBFD1, UBN1, UBR1, UCHL1, UCK1, UEVLD, UGT8, ULK4, UNC13B, UNC13C, UNC5C, UNC5D, UNC80, UNC93B1, UQCC1, USF1, USP1, USP18,
USP25, USP3, USP35, USP41P, USP42, USP53, USP7, USP9X, VAC14, VAMP3, VCAM1, VCAN, VEGFC, VEZF1, VN1R17P, VN1R5, VPS13C, VPS26C, VRK2, VRK3, VSIG8, VSNL1, VWA3B, VWA8, VWF,
VXN, WARS1, WASHC4, WBP4, WDR5, WDR70, WDR74, WDR75, WFIKKN2, WHAMM, WIPF1, WNT11, WNT16, WNT5A, WNT5B, WSB1, WWTR1, XAF1, XCL1, XCL2, XCR1, XDH, XIRP1, XPO1, XPO6,
XRN1, XXYLT1, XYLT1, YAE1, YWHAB, ZBP1, ZBTB10, ZBTB18, ZBTB38, ZBTB7C, ZC3HAV1, ZCCHC2, ZCCHC7, ZDHHC21, ZFHX3, ZFR, ZFYVE26, ZHX2, ZIC3, ZMAT2, ZMAT3, ZMYND8, ZNF117, ZNF217, ZNF281,
ZNF326, ZNF490, ZNF521, ZNF536, ZNF595, ZNF608, ZNF618, ZNF683, ZNF687, ZNF692, ZNF704, ZNF708, ZNF716, ZNF718, ZNF726, ZNF728, ZNF732, ZNF800, ZNF90, ZPLD1, ZZZ3

Set: PMC6137307-mmc2.xlsx-IRF9-IFNa-Table S1 IRF9-IFNa Related To Figure 1 IRF9
Study: PMC6137307
